GO term: broken chromosome clustering
Species: Bos taurus
Database: Gene Ontology annotations
Description: The process of bringing together chromosomes fragments resulting from DNA damage. Broken chromosome tethering during mitosis ensures clustered segregation of the fragments to a single daughter cell nucleus, facilitating re-ligation with limited chromosome scattering and loss and enhancing genome integrity.
Identifier: GO:0141112
Parent terms: is a chromosome organization; part of DNA damage response
Aspect: biological process
Evidence codes: IEA electronic annotation

Genes annotated directly (1):
- CIP2A (cellular inhibitor of PP2A): involved in, IEA
